Organism: Rattus norvegicus
Source: miEAA, miRWalk GO mature

microRNAs (1):
- rno-miR-92a-3p

microRNA set: GO0051739 ammonia transmembrane transporter activity
